estrogen receptor signaling pathway
Canis lupus familiaris, Gene Ontology annotations

A nuclear receptor-mediated signaling pathway initiated by an estrogen binding to an intracellular receptor of the nuclear receptor protein family, and ending with regulation of a downstream cellular process, e.g. transcription.

Identifier: GO:0030520
Synonyms: intracellular estrogen receptor signaling pathway; nuclear receptor-mediated estrogen signaling pathway
Parent terms: is a nuclear receptor-mediated steroid hormone signaling pathway
Aspect: biological process
Evidence codes: IBA biological aspect of ancestor; IEA electronic annotation

Genes annotated directly (4):
- GPER1 (G protein-coupled estrogen receptor 1): involved in, IBA
- SAFB (scaffold attachment factor B): involved in, IBA; IEA
- ESR1 (estrogen receptor 1): involved in, IBA; IEA
- ESR2 (estrogen receptor 2): involved in, IEA; IBA

Genes annotated directly: involved in, IEA (8):
CCDC62 DDX17 DDX5 NCOA1 PADI2 POU4F2 PPARGC1B TRIP4
